MP_ABSENT_ALVEOLAR_LAMELLAR_BODIES
Mus musculus, MSigDB 2026.2.Mm, Mammalian Phenotype Ontology

absence of the specialized secretory organelles found in the cytoplasm of type II pneumocytes and involved in the synthesis, secretion, and reutilization of pulmonary surfactant

Exact source: MP:0010814

Members (6):
Cited2, Sftpb, Abca3, Abca12, Hsd11b1, Nos3
